Organism: Homo sapiens
Source: GenCC gene-disease validity submissions

Genes (1):
- WDR37 (WD repeat domain 37): limited (autosomal dominant, Ambry Genetics); definitive (autosomal dominant, ClinGen) PMID:31327508 PMID:31327510; strong (autosomal dominant, Labcorp Genetics (formerly Invitae)) PMID:31327508 PMID:31327510; definitive (autosomal dominant, G2P) PMID:31327508 PMID:31327510; 2 more

Disease: neurooculocardiogenitourinary syndrome
Identifier: MONDO:0032850
